protein phosphatase binding
Candida albicans SC5314, Gene Ontology annotations

Binding to a protein phosphatase.

Identifier: GO:0019903
Parent terms: is a phosphatase binding
Child terms with annotated genes: protein phosphatase 1 binding (4)
Aspect: molecular function
Evidence codes: IEA electronic annotation; IPI physical interaction

Genes annotated directly (2):
- SAP155: enables, IPI with CGD:CAL0000187173 PMID:31921090; IEA
- SAP190: enables, IPI with CGD:CAL0000187173 PMID:31921090; IEA

Further genes annotated to more specific terms (4):
- GAC1 (protein phosphatase regulator)
- CAALFM_C114350WA (type 1 protein phosphatase-activating protein YPI1)
- GAC2
- CAALFM_C114190CA (type 1 protein phosphatase-activating protein)
